# dopamine neurotransmitter receptor activity, coupled via Gs

Organism: Canis lupus familiaris
Source: Gene Ontology annotations
Aspect: molecular function
Evidence codes: IBA biological aspect of ancestor; IEA electronic annotation

Combining with the neurotransmitter dopamine and activating adenylate cyclase via coupling to Gs to initiate a change in cell activity.

Genes annotated directly (2):
- DRD5 (dopamine receptor D5): enables, IBA; IEA
- DRD1 (dopamine receptor D1): enables, IBA; IEA

Identifier: GO:0001588
Parent terms: is a dopamine neurotransmitter receptor activity
